Organism: Danio rerio
Source: FishEnrichr library Phenotype GeneRIF Predicted zscore
Set type: genes predicted for the term from their co-expression with genes already linked to it

Genes (107):
pard6gb, st14a, desi2, buc, hcfc1a, gdf3, myh9a, aspm, epb41l5, axin1, elavl2, tbp, ctnna1, pwp2h, fbl, lnx2b, jmjd6, wnt8a, mtrex, ca15b, ezh2, caprin2, sass6, ctnnb2, smarca4a,
arf1, vangl2, smad5, cdk2, nus1, znf574, flii, cdc25b, ddx39ab, rarab, ssrp1a, sox11b, cyp11a1.1, ttk, kif11, snai1a, ncaph, uhrf1, aurkb, rrm2, pak4, tdgf1, tmprss4a, ajuba, rac1a,
ror2, tnpo2a, dvl2, aurka, unga, ryk, epcam, sox19b, sall4, chd7, nusap1, slc25a25a, ncapd2, ruvbl2, brca2, irag2, dtl, hdac1, mkks, snu13b, prmt6, esco2, mid1ip1l, top2a, gspt1l,
smyd5, acvr1l, cnot8, ahctf1, hmmr, pou5f3, nanog, rab8a, mylipa, cdh1, hells, metap2b, elavl1a, ctcf, racgap1, ruvbl1, nucleolin, cdt1, rad21a, med24, bmb, bmp15, eomesa, plxnb2a.1, cnp,
dnmt1, plk1, tjp3, cdc6, dock1, rbpja, fgfr1a

Gene list: microtubule cytoskeleton organization
